developmental and epileptic encephalopathy 62
Drosophila melanogaster, Alliance of Genome Resources disease annotations

A developmental and epileptic encephalopathy characterized by onset of refractory seizures in the first weeks or months of life, severe to profound developmental delay, hypotonia, and impaired motor and cognitive development that has material basis in heterozygous mutation in the SCN3A gene on chromosome 2q24.

Identifier: DOID:0080420
Synonyms: DEE62; early infantile epileptic encephalopathy 62; EIEE62; SCN3A-RELATED NEURODEVELOPMENTAL DISORDER
Parent terms: is a early infantile epileptic encephalopathy; is a autosomal dominant disease; is a developmental and epileptic encephalopathy
Evidence codes: IEA electronic annotation

Associated genes (1):
- para (paralytic): implicated via orthology, IEA based on SCN3A (Hsa)
